Organism: Candida dubliniensis CD36
Source: Gene Ontology annotations
Aspect: biological process
Evidence codes: IEA electronic annotation

Genes annotated directly (2):
- CD36_33000 (uncharacterized protein): acts upstream of or within, IEA
- CD36_11050 (uncharacterized protein): acts upstream of or within, IEA

GO term: cristae formation
The assembly of cristae, the inwards folds of the inner mitochondrial membrane.
Identifier: GO:0042407
Parent terms: is a inner mitochondrial membrane organization
